Organism: Homo sapiens
Source: Harmonizome dataset GO Biological Process Annotations
Set type: biological process
Association: gene-biological process associations from curated gene annotations
Measurement: association by literature curation

Genes (13):
PINK1 TXN NFE2L2 GPR37 PYCR1 PARK7 MET STK26 RACK1 HDAC6 LRRK2 GPR37L1 HGF

Gene list: regulation of hydrogen peroxide-induced cell death
Any process that modulates the frequency, rate or extent of hydrogen peroxide-induced cell death. (Gene Ontology, GO_1903205)
Link: http://amigo.geneontology.org/amigo/term/GO:1903205
